positive regulation of antibacterial peptide production (GO:0002803)
Drosophila melanogaster, FlyEnrichr library GO Biological Process 2018

Set type: genes annotated to a Gene Ontology biological process

Genes (11):
Rel Fadd Parp1 Tak1 key Dredd PGRP-LC Hel89B IKKbeta imd Tl
